Disease: type 1 diabetes mellitus
Species: Mus musculus
Database: Rat Genome Database disease ontology annotations
Description: A diabetes mellitus that is characterized by destruction of pancreatic beta cells resulting in absent or extremely low insulin production.
Identifier: DOID:9744
Synonyms: autoimmune diabetes; brittle diabetes mellitus; CHILDHOOD ONSET DIABETES MELLITUS; diabetes mellitus, type I; IDDM; IDDM1
Parent terms: is a autoimmune disease of endocrine system; is a primary immunodeficiency disease; is a diabetes mellitus
Child terms with annotated genes: latent autoimmune diabetes in adults (1); Wolcott-Rallison syndrome (1); immune dysregulation-polyendocrinopathy-enteropathy-X-linked syndrome (2); type 1 diabetes mellitus 2 (3); type 1 diabetes mellitus 7 (1); type 1 diabetes mellitus 10 (1); type 1 diabetes mellitus 12 (1); type 1 diabetes mellitus 17 (1); type 1 diabetes mellitus 20 (2); type 1 diabetes mellitus 22 (1); Wolfram syndrome (4); Mauriac Syndrome (1)
Evidence codes: EXP inferred from experiment; IAGP association of genotype and phenotype; IDA direct assay; IEP expression pattern; IMP mutant phenotype; ISO sequence orthology

Genes annotated directly (250):
- Timp1: ISO PMID:17020653
- Il1b: ISO PMID:1797022; ISO PMID:21848584
- Cd40: ISO PMID:22505539
- Cd80: ISO PMID:19658094
- Vav1: ISO PMID:10433093
- Casp9: IDA PMID:14617576; ISO PMID:17880769
- Gh: ISO PMID:2888037; ISO PMID:3097114; ISO PMID:7298798
- Nos1: ISO from CTD PMID:21666113
- Serpina7 (serine (or cysteine) peptidase inhibitor, clade A (alpha-1 antiproteinase, antitrypsin), member 7): ISO PMID:1867879
- Alox15: IMP PMID:17940120
- Cxcl10: IMP PMID:16148094; ISO PMID:16339582; ISO PMID:19046227
- Fasl: IAGP from MouseDO; ISO PMID:16180659; ISO PMID:17324464; 1 more
- Igf2: ISO PMID:11307180
- Il21r: IMP PMID:19208913
- Srebf2: ISO PMID:18682608
- Stat3: ISO from CTD PMID:25038750
- Il1rn: ISO PMID:9112337; ISO PMID:9158104
- Tnf: ISO from CTD PMID:23640034 | susceptibility, ISO PMID:19120272
- Itpr3: ISO from ClinVar PMID:25741868
- Ppbp (pro-platelet basic protein): ISO PMID:14730686
- Clcn2: ISO from ClinVar PMID:25741868
- Ran: ISO PMID:22114719
- Gata4: ISO from ClinVar PMID:20854389
- Wfs1: IMP PMID:15056606; ISO PMID:10679252; ISO from ClinVar PMID:11244483
- Cblb: ISO PMID:15629882; ISO PMID:18201552 | susceptibility, ISO PMID:12118252
- Aifm1: ISO from CTD PMID:23499715
- Cdk4: IAGP from MouseDO; IAGP PMID:10319860
- Chrm2: ISO from CTD PMID:18603373
- Casp12: ISO PMID:15855338; ISO from CTD PMID:23499715
- Hdac1: ISO PMID:22772764
- Il18: ISO PMID:18359638
- Abcc8: ISO from ClinVar PMID:10204114; ISO from CTD PMID:18025464
- Tnfsf11: treatment, ISO PMID:31096652
- Fgf21: ISO from CTD PMID:23499715
- Aif1: ISO PMID:18987644 | onset, ISO PMID:9391121
- Ctsb: susceptibility, IMP PMID:19664906
- Gjb2: ISO from ClinVar PMID:10204859; ISO from ClinVar PMID:10376574
- Dpp4: IMP PMID:19073764
- Slc19a2: ISO from ClinVar PMID:19643445
- Cebpa: ISO from ClinVar PMID:19731081
- Egfr: ISO PMID:2833110
- Il6 (interleukin 6): IAGP PMID:16960101; ISO from CTD; ISO from OMIM; 3 more
- Prrc2a: ISO PMID:15842729 | onset, ISO PMID:10987645
- Pdx1: IAGP from MouseDO; IMP PMID:17383157
- Chi3l1: ISO PMID:18957531
- Dnmt3b: ISO PMID:21864931
- Pura: ISO from ClinVar PMID:25741868
- Ccl2: ISO PMID:19092169 | onset, IEP PMID:11317664
- Tlr3: ISO PMID:16029432
- Hdac3 (histone deacetylase 3): ISO PMID:22772764
- Aldh2: ISO PMID:12706323
- Glis3: ISO from CTD PMID:19430480
- Casp3: ISO PMID:15855338
- Serpinf1: ISO PMID:17971181
- Gstm1: onset, ISO PMID:16390810
- Ccl11: ISO PMID:23049540
- Fads2: treatment, ISO PMID:15589689
- Pth: ISO PMID:22777106
- Psmb9: IEP PMID:11717249
- Psmb8: ISO from GAD PMID:15118671
- Mir126a: ISO PMID:27696070
- Ccl20: ISO from CTD PMID:21340626
- Kansl1: ISO from ClinVar PMID:24056718
- Apoa1: ISO PMID:9578960
- Cd86: IEP PMID:10679081; IMP PMID:15356107; ISO PMID:12742378; 2 more | onset, IMP PMID:18316361
- Slc11a1: IMP PMID:16550170; ISO from CTD PMID:16597321; ISO PMID:19768110; 1 more | susceptibility, ISO PMID:15877293
- Igfbp3: ISO PMID:15356074 | severity, ISO PMID:16887362
- Hdac2: ISO PMID:22772764
- Gad2 (glutamic acid decarboxylase 2): IAGP from MouseDO; IMP PMID:19188044; ISO PMID:19085183 | onset, IDA PMID:18005036; IMP PMID:18005036 | susceptibility, ISO PMID:19741189
- Hsd11b2: ISO PMID:11916625; ISO from CTD PMID:16616286; ISO PMID:16616286
- Gimap5: ISO PMID:12097339
- Trf: ISO PMID:22861364
- H2-Ea: IMP PMID:11812739
- Ace: ISO PMID:1336356 | disease progression, ISO PMID:9025006
- Klrk1: disease progression, IMP PMID:22944096
- C3: ISO PMID:3253105
- Ugt1a1: ISO PMID:9841869
- Fcgr3: IMP PMID:17617565
- mt-Co1: ISO from ClinVar PMID:15647368
- Il21 (interleukin 21): susceptibility, IMP PMID:27300756 | treatment, IMP PMID:28711285
- Zpbp2: onset, ISO PMID:33179336
- Apoh: IDA PMID:9472678
- Scn4a: ISO from ClinVar PMID:1310898
- Cyp2e1: ISO PMID:12743671
- Ifng: IAGP from MouseDO; IAGP PMID:18644830; ISO from CTD PMID:21340626; 1 more
- Bglap: ISO PMID:21041817; ISO PMID:9850345 | treatment, ISO PMID:31096652
- Lipc (lipase C, hepatic type): ISO PMID:9580247
- Apoc3: ISO PMID:1579407; ISO PMID:21670290 | susceptibility, ISO PMID:16505251
- Tnfrsf11b: treatment, ISO PMID:31096652
- Ncam1: onset, ISO PMID:15714132
- Ppargc1a: IEP PMID:19542201
- Ctsl: susceptibility, IMP PMID:19664906
- Cel: ISO PMID:10580419; ISO PMID:9536927
- Apoa2: ISO PMID:9578960
- Mpo (myeloperoxidase): ISO from ClinVar PMID:15108282
- Cbl: ISO PMID:17082646
- Tlr4: IEP PMID:16728431; ISO PMID:18029454
- Gstk1: ISO PMID:23111281
- Acp1: ISO PMID:15586390 | onset, ISO PMID:11912546
- Tlr2: IAGP PMID:17707128; ISO PMID:15699513; ISO PMID:18029454; 1 more
- Btc: susceptibility, ISO PMID:16683131
- Apc (APC, WNT signaling pathway regulator): ISO from ClinVar PMID:1316610
- Casp8 (caspase 8): IEP PMID:12753807
- Sh2b3: ISO from CTD PMID:30224649 | susceptibility, ISO PMID:21829393; ISO PMID:21873553
- Avp: ISO PMID:13995944; ISO PMID:5692127
- Foxp3: ISO from ClinVar PMID:25741868 | susceptibility, ISO PMID:11137992
- Itga4: treatment, IMP PMID:7528925
- Clcn5: ISO from ClinVar
- Efl1: ISO from ClinVar PMID:25741868
- Slc18a2: ISO PMID:19223416
- Nlrp3: ISO from ClinVar PMID:11687797
- Apob: ISO PMID:1579407; ISO PMID:19171731
- Edn1: ISO PMID:2198188
- Ghr: IEP PMID:11469393; ISO PMID:12054124
- Ppara: IEP PMID:19472040
- Ptprn2: IAGP from MouseDO; IDA PMID:12419281; ISO PMID:18193190
- Icam1: ISO PMID:19373518 | susceptibility, ISO PMID:16978373
- Pax4: ISO from CTD; ISO PMID:15509590 | susceptibility, ISO PMID:15834548
- Kcnj11: ISO from ClinVar PMID:15448107; ISO from CTD PMID:18025464
- Cd69: ISO from CTD PMID:19430480
- Prss2: ISO PMID:3833185
- Vip: IDA PMID:20309012
- Sod2: ISO PMID:18423055
- Tgfb1: ISO PMID:18979373
- Ccl5: susceptibility, ISO PMID:16855620
- Igf1: ISO PMID:15356074; ISO PMID:19156625; ISO from CTD PMID:24632065 | severity, ISO PMID:16887362
- Cd40lg: IMP PMID:15448088; ISO PMID:16505242; ISO PMID:16611325 | treatment, IDA PMID:26716812; ISO PMID:12419284
- Cd36: IEP PMID:7544802
- E2f2: IMP PMID:15146237
- Reg1: ISO PMID:9564847
- Nf1: ISO from ClinVar PMID:10678181
- Ets1: ISO PMID:1686010; ISO PMID:1982251
- Ext2: ISO from ClinVar PMID:25741868
- F7 (coagulation factor VII): ISO PMID:11146704; ISO PMID:11297753; ISO PMID:15860378; 1 more
- Galns: ISO from ClinVar PMID:15235041
- Cd14 (CD14 antigen): IMP PMID:14614560; ISO PMID:10831941
- Tbl1xr1: ISO from ClinVar PMID:28492532
- Sod1: ISO PMID:18423055
- Lta: ISO PMID:11141334; ISO PMID:12622777 | onset, ISO PMID:9342542 | susceptibility, ISO PMID:17989340; ISO PMID:19120272 | treatment, ISO PMID:8242903
- Apom: susceptibility, ISO PMID:19007767
- C1qtnf6: ISO from CTD PMID:18978792
- Vcam1: ISO PMID:22210567
- Mir155: susceptibility, ISO PMID:28101643
- Il2rb: ameliorates, IMP PMID:29367461
- Fuca1 (fucosidase, alpha-L- 1, tissue): ISO PMID:7304074
- Ins2 (insulin II): EXP from CTD PMID:17151334; IAGP from MouseDO; IMP PMID:15236749; 4 more | susceptibility, ISO PMID:20535137 | treatment, ISO PMID:16113600; ISO PMID:16382177; ISO PMID:17284779; 2 more
- Dock8: ISO PMID:26363782
- Ptprn: ISO PMID:19741189
- Il20: ISO from CTD PMID:19430480
- Ccr2: ISO PMID:10400139
- Crp: ISO from CTD PMID:20012460; ISO PMID:20012460; ISO PMID:22864910
- Thbd: disease progression, ISO PMID:11738074
- Lrsam1 (leucine rich repeat and sterile alpha motif containing 1): ISO from ClinVar PMID:25741868
- Ucp3: IEP PMID:18678617
- Ednrb: ISO from ClinVar PMID:25741868
- Neurod1: ISO PMID:16357810
- G6pdx: ISO from ClinVar PMID:1303182; ISO PMID:15914531
- Ddx39b: ISO PMID:11756005
- Kmt2d: ISO from ClinVar PMID:18414213
- H2-Pa: ISO PMID:7576003
- Il2: IMP PMID:17670937 | onset, ISO PMID:3514237
- Nog: IEP PMID:21193740
- H2-Ab1: ISO PMID:10562813; ISO from CTD PMID:26168013; ISO PMID:28247576 | onset, ISO PMID:20510319 | susceptibility, ISO PMID:17728790; ISO PMID:20858521
- Il2ra: ISO from CTD PMID:17676041; ISO PMID:19119414 | onset, ISO PMID:19106270
- Ager (advanced glycosylation end product-specific receptor): IDA PMID:18420491; IEP PMID:21738623; ISO PMID:10553500; 2 more
- Itga2: IAGP PMID:18567821
- Nos3: ISO from CTD PMID:21666113
- Cd28: IMP PMID:9410902; ISO PMID:15504310 | onset, ISO PMID:11685455
- Nos2 (nitric oxide synthase 2, inducible): IAGP from MouseDO; IAGP PMID:19535454
- Pcsk1: IDA PMID:16938896
- Ctsh: ISO from CTD PMID:18978792
- Gc: ISO PMID:11239517
- Cat: ISO from CTD PMID:15111504
- Ptpn22: ISO PMID:15004560; ISO from CTD PMID:21190368 | onset, ISO PMID:21873553 | susceptibility, IMP PMID:25513733; ISO PMID:20176734; ISO PMID:25505293
- Slc29a3 (solute carrier family 29 (nucleoside transporters), member 3): ISO from CTD PMID:19336477
- Tyk2: ISO from ClinVar PMID:26288847; ISO from CTD PMID:30224649
- Plat: ISO PMID:14652638
- Bmal2: IAGP PMID:16893914
- Cd38: IAGP from MouseDO; IAGP PMID:16920929; ISO PMID:16459468 | disease progression, ISO PMID:12488956
- Ash1l: ISO from ClinVar
- H2-Eb1: ISO PMID:20858521; ISO from CTD PMID:26168013 | onset, ISO PMID:20510319 | susceptibility, ISO PMID:12270547
- Gal: ISO PMID:16060906; ISO PMID:16487586
- Tap1 (transporter 1, ATP-binding cassette, sub-family B (MDR/TAP)): IAGP PMID:9300732; ISO PMID:9129974; ISO PMID:9458110
- Ptf1a: ISO from ClinVar PMID:18591390
- Tap2: ISO PMID:1300236; ISO PMID:17192492
- Ache: ISO PMID:2658981
- Il10: ISO PMID:17997340; ISO from CTD PMID:19430480
- Il19: ISO from CTD PMID:19430480
- Eif2ak3: ISO PMID:15483661
- Apoe: ISO from GAD PMID:15118671; ISO PMID:22678621
- Ccr5: ISO PMID:12145160; ISO PMID:15240727
- Xylt1: ISO PMID:16759312
- Il1r1 (interleukin 1 receptor, type I): IAGP from MouseDO; IEP PMID:7835294; ISO PMID:11197691; 1 more
- Iapp: ISO PMID:19033417; ISO PMID:19190104
- Clec16a: ISO from CTD PMID:17632545; ISO PMID:18946483; ISO PMID:19221398
- Runx2: treatment, ISO PMID:31096652
- Timp2: ISO PMID:17020653
- Gatm: ISO from ClinVar PMID:25741868
- Sele: ISO PMID:18791689
- Vdr: ISO from GAD PMID:15118671
- Notch4: ISO PMID:19143814
- Adrb1: ISO PMID:21491159
- Isl1: ISO PMID:15161765
- Aoc3: ISO PMID:12466139
- Adipoq: ISO PMID:19640330
- Gata6: ISO from ClinVar PMID:22158542
- Prkcq (protein kinase C, theta): ISO from CTD PMID:18978792
- Tnfsf10: IMP PMID:12882912; ISO PMID:18057577
- Rspo1: ISO PMID:30649980
- Neurog3: ISO from ClinVar PMID:25741868
- Foxo1: IEP PMID:15546000
- Hp: ISO from CTD PMID:16506275; ISO PMID:20975081 | treatment, ISO PMID:20853098
- B2m: IAGP PMID:11572996; IAGP PMID:15446308
- Yy1: ISO PMID:15234341 | treatment, ISO PMID:15619288
- Mthfr: severity, ISO PMID:18774994
- Bche: onset, ISO PMID:17026497
- Mir146: susceptibility, ISO PMID:28101643
- Ddit3: ISO from CTD PMID:23499715
- Mmp9 (matrix metallopeptidase 9): IEP PMID:23632630
- Vwf: ISO PMID:10729383
- Ctla4: ISO PMID:16671945; ISO PMID:18443194; ISO PMID:8817351; 1 more
- Rbfox2: IEP PMID:27239029
- E2f1: IAGP from MouseDO; IMP PMID:15146237
- Madcam1: IEP PMID:17827401; IMP PMID:9313747
- Braf (B-Raf proto-oncogene, serine/threonine kinase): ISO from ClinVar PMID:25741868
- Hnf1a: ISO from CTD; ISO from OMIM; ISO from ClinVar PMID:10027593; 2 more
- Prss1: ISO PMID:3833185
- Ica1: IEP PMID:14679103; IMP PMID:11751995 | onset, ISO PMID:8647206
- Fas: IMP PMID:9254659; ISO PMID:19120316
- Cyp27b1: susceptibility, ISO PMID:17223345; ISO PMID:17606874
- Dusp1: ISO PMID:7485483
- Il1a: IEP PMID:8612552; ISO PMID:12941768; ISO PMID:17953531; 1 more
- Retn: ISO PMID:15523596
- Pon1: ISO PMID:17949258
- Bank1: susceptibility, ISO PMID:24342660
- Cyp2r1: susceptibility, ISO PMID:17607662
- Il27 (interleukin 27): ISO from CTD PMID:19430480
- H2-Aa: ISO PMID:12021143; ISO PMID:17728790; ISO from CTD PMID:26168013 | onset, ISO PMID:16731854 | susceptibility, ISO PMID:18769865
- Lgals3: ISO PMID:16600178
- Stk11: ISO from ClinVar PMID:25741868
- Cfb: ISO PMID:19000152; ISO PMID:3907907
- Gpx3: ISO PMID:16489975
- mt-Atp8: susceptibility, IAGP PMID:19759059
- Il15: ISO PMID:16098919; ISO PMID:17670937
- Igf2r: ISO PMID:15531531
- Tbp: susceptibility, ISO PMID:15381080
- Bach2: ISO from CTD PMID:18978792
- Cp: ISO PMID:17603912; ISO from CTD PMID:20012460
- Cxcl12: IMP PMID:12383202 | onset, IMP PMID:18793419; ISO PMID:11334429; ISO PMID:14522095
- Gstt1: ISO PMID:23111281

Genes annotated directly: IAGP from MouseDO (12):
- Senp1 (SUMO1/sentrin specific peptidase 1)
- Irak3 (interleukin-1 receptor-associated kinase 3)
- Sell (selectin, lymphocyte)
- Ighm (immunoglobulin heavy constant mu)
- Il4 (interleukin 4)
- Tcra (T cell receptor alpha chain)
- Stat4 (signal transducer and activator of transcription 4)
- Mbd2 (methyl-CpG binding domain protein 2)
- Prf1 (perforin 1 (pore forming protein))
- G6pc2 (glucose-6-phosphatase, catalytic, 2)
- Ifngr2 (interferon gamma receptor 2)
- Tnfsf4 (tumor necrosis factor (ligand) superfamily, member 4)

Shown not to apply (9):
- Ccr5 : no association, ISO PMID:23773920
- Mbl2 (mannose-binding lectin (protein C) 2): no association, ISO PMID:18361935
- Cxcl12 : no association, ISO PMID:14679085
- Tbp : no association, ISO PMID:15850778
- Wfs1 : no association, ISO PMID:15008830
- Cblb : no association, ISO PMID:14961073; ISO PMID:17209142
- Tlr2 : no association, ISO PMID:17130564
- Neurod1 : no association, ISO PMID:15047635; ISO PMID:16909454
- Ccr2 : no association, ISO PMID:12770795

Further genes annotated to more specific terms (5):
Cdk13, Cisd2, mt-Nd1, Myh9, Phkg2
